# TERPYRIDINE

Organism: Homo sapiens
Source: Probes & Drugs

Targets (19):
- ALPG (alkaline phosphatase, germ cell): biochemical pActivity 4.57
- ALPL (alkaline phosphatase, biomineralization associated): biochemical pActivity 4.56
- CAWG_05553: cellular pActivity 6.28
- CCR1 (C-C motif chemokine receptor 1): cellular pActivity 4.2
- CCR5 (C-C motif chemokine receptor 5): cellular pActivity 4.54
- CCR8 (C-C motif chemokine receptor 8): cellular pActivity 5.3
- FBXO3 (F-box protein 3): biochemical pActivity 4.7
- HSP90AA1 (heat shock protein 90 alpha family class A member 1): biochemical pActivity 5.87
- HTT (huntingtin): biochemical pActivity 5.75
- IAP: biochemical pActivity 4.78
- KDM4E (lysine demethylase 4E): biochemical pActivity 4.55
- L3MBTL1 (L3MBTL histone methyl-lysine binding protein 1): biochemical pActivity 4.55
- LEF: biochemical pActivity 5.0
- LMNA (lamin A/C): biochemical pActivity 5.25
- MAPK1 (mitogen-activated protein kinase 1): biochemical pActivity 4.4
- PDLIM7 (PDZ and LIM domain 7): cellular pActivity 5.76
- PF3D7_1443900: biochemical pActivity 5.99
- RORC (RAR related orphan receptor C): biochemical pActivity 4.9
- TP53 (tumor protein p53): biochemical pActivity 5.4
